# Stromal Tumor Of Ovary

Organism: Homo sapiens
Source: Harmonizome dataset DisGeNET Gene-Disease Associations
Set type: disease
Association: gene-disease associations curated from genetic association studies
Measurement: genetic association by data aggregation from genome-wide association and other genetic association studies

Genes (11):
- BCL2 (BCL2 apoptosis regulator)
- CYP19A1 (cytochrome P450 family 19 subfamily A member 1)
- CYP2B6 (cytochrome P450 family 2 subfamily B member 6)
- DICER1 (dicer 1, ribonuclease III)
- FOXL2 (forkhead box L2)
- FSHR (follicle stimulating hormone receptor)
- LATS1 (large tumor suppressor kinase 1)
- MALT1 (MALT1 paracaspase)
- NR5A1 (nuclear receptor subfamily 5 group A member 1)
- PTCH1 (patched 1)
- STK11 (serine/threonine kinase 11)

Link: https://www.disgenet.org/browser/0/1/0/C0600113
